diffuse gastric cancer
Homo sapiens, DISEASES (Jensen lab), knowledge channel; confidence from 1 to 5

A stomach cancer that is characterized by development of diffuse (signet ring cell) gastric cancer underneath the stomach lining.

Identifier: DOID:0080763
Parent terms: is a stomach cancer
Child terms with annotated genes: hereditary diffuse gastric cancer (2)

Genes annotated directly (2):
- CDH1 (cadherin 1): confidence 5, MedlinePlus
- CTNNA1 (catenin alpha 1): confidence 5, MedlinePlus
